Relations of Homo sapiens TPTE2 in curated interaction databases, through Pathway Commons

TPTE2 interacts with AATK (IntAct/BioGRID) [PMID 28065597]; AKAP9 (IntAct/BioGRID) [PMID 27880917]; AP3B1 (BioGRID) [PMID 28675297]; ARRB2 (BioGRID) [PMID 33961781]; BRCA1 (BioGRID) [PMID 22990118]; CALD1 (IntAct/BioGRID) [PMID 30021884]; CAND2 (BioGRID) [PMID 28675297]; CCDC138 (IntAct/BioGRID) [PMID 27880917]; CCDC14 (IntAct/BioGRID) [PMID 27880917]; CCDC18 (IntAct/BioGRID) [PMID 27880917]; CCDC61 (IntAct/BioGRID) [PMID 27880917]; CCDC77 (IntAct/BioGRID) [PMID 27880917]; CDK5RAP2 (IntAct/BioGRID) [PMID 27880917]; CDK5RAP3 (IntAct/BioGRID) [PMID 28514442]; CEP131 (IntAct/BioGRID) [PMID 27880917]; CEP290 (IntAct/BioGRID) [PMID 27880917]; CEP350 (IntAct/BioGRID) [PMID 27880917]; CEP44 (IntAct/BioGRID) [PMID 28514442, 33961781]; CEP72 (IntAct/BioGRID) [PMID 27880917]; DIAPH3 (IntAct/BioGRID) [PMID 28514442, 28675297, 33961781]; DICER1 (BioGRID) [PMID 28675297]; DNAJB4 (BioGRID) [PMID 33961781]; DNAJB5 (IntAct/BioGRID) [PMID 28514442, 33961781]; EPHA2 (IntAct/BioGRID) [PMID 28065597]; GCN1 (BioGRID) [PMID 28675297].
TPTE2 interacts with GEMIN4 (BioGRID) [PMID 28675297]; GPS1 (BioGRID) [PMID 28675297]; HAUS1 (IntAct/BioGRID) [PMID 27880917, 28514442, 33961781]; HAUS7 (BioGRID) [PMID 33961781]; HAUS8 (BioGRID) [PMID 33961781]; HECTD1 (BioGRID) [PMID 28675297]; HERC1 (IntAct/BioGRID) [PMID 28514442, 33961781]; HUWE1 (BioGRID) [PMID 28675297]; IFFO1 (IntAct/BioGRID) [PMID 28514442, 33961781]; IPO4 (BioGRID) [PMID 28675297]; ITPRID2 (IntAct/BioGRID) [PMID 27880917, 28514442, 33961781]; KIAA0232 (IntAct/BioGRID) [PMID 28514442, 33961781]; KIAA0753 (IntAct/BioGRID) [PMID 27880917]; KIF7 (IntAct/BioGRID) [PMID 27880917]; KIFBP (IntAct/BioGRID) [PMID 28514442, 33961781]; LGR4 (BioGRID) [PMID 24639526]; LMTK2 (IntAct/BioGRID) [PMID 28065597]; LRPPRC (BioGRID) [PMID 28675297]; LYN (BioGRID) [PMID 23503679]; MED4 (IntAct/BioGRID) [PMID 27880917]; MIB1 (IntAct/BioGRID) [PMID 27880917]; MTX3 (BioGRID) [PMID 33961781]; NCKAP5L (IntAct/BioGRID) [PMID 27880917, 28675297]; NUP133 (IntAct/BioGRID) [PMID 28514442, 28675297]; OFD1 (IntAct/BioGRID) [PMID 27880917].
TPTE2 interacts with OPA1 (BioGRID) [PMID 28675297]; OTUD4 (IntAct/BioGRID) [PMID 27880917]; PCM1 (BioGRID) [PMID 28675297]; PCNT (IntAct/BioGRID) [PMID 27880917]; PEX19 (IntAct/BioGRID) [PMID 27880917, 28675297]; PIBF1 (IntAct/BioGRID) [PMID 27880917]; PKD2 (IntAct/BioGRID) [PMID 28514442, 33961781]; POLE (BioGRID) [PMID 28675297]; PPP2R3A (IntAct/BioGRID) [PMID 27880917]; PSMB4 (BioGRID) [PMID 28675297]; PTK7 (IntAct/BioGRID) [PMID 28065597]; RET (BioGRID) [PMID 28675297]; RHBDD1 (IntAct/BioGRID) [PMID 28514442]; RMND1 (IntAct/BioGRID) [PMID 28514442, 33961781]; SH3GL1 (IntAct/BioGRID) [PMID 28514442, 28675297, 33961781]; SSX2IP (IntAct/BioGRID) [PMID 27880917]; STIP1 (BioGRID) [PMID 28675297]; STRN3 (IntAct/BioGRID) [PMID 28514442, 33961781]; STRN4 (IntAct/BioGRID) [PMID 28514442, 33961781]; TBC1D15 (BioGRID) [PMID 28675297]; TBC1D31 (IntAct/BioGRID) [PMID 27880917]; TEDC1 (IntAct/BioGRID) [PMID 28514442, 33961781]; TFIP11 (IntAct/BioGRID) [PMID 28514442]; TLN1 (IntAct) [PMID 35044719]; TMED1 (BioGRID) [PMID 28675297].
TPTE2 interacts with TPTE (BioGRID) [PMID 27432908, 28675297]; TRIM37 (IntAct/BioGRID) [PMID 28514442]; UBB (IntAct/BioGRID) [PMID 28514442, 33961781]; UBR5 (BioGRID) [PMID 28675297]; UMPS (BioGRID) [PMID 28675297]; UNC45A (BioGRID) [PMID 28675297]; URI1 (BioGRID) [PMID 28675297, 33961781]; USP33 (BioGRID) [PMID 33961781]; VCP (BioGRID) [PMID 28675297]; XPOT (BioGRID) [PMID 28675297].